sebaceous gland cell differentiation (GO:0001949)
Mus musculus, miEAA, GO Annotations indirect mature

microRNAs (4):
mmu-miR-181a-5p, mmu-miR-26a-5p, mmu-miR-1264-3p, mmu-miR-124-3p
